sterol biosynthetic process (GO:0016126)
Caenorhabditis elegans, WormEnrichr library GO Biological Process AutoRIF

Set type: genes linked to the term through PubMed papers that mention both

Genes (33):
aak-2, arf-1, chup-1, cmk-1, crh-1, daf-12, daf-16, daf-2, daf-22, daf-7, daf-9, eat-2, fasn-1, flp-6, gst-4, hosl-1, hsp-70, ins-1, ins-7, mboa-1, mdt-15, mev-1, mxl-3, ncr-1, nhr-49,
ptr-15, ptr-23, ptr-6, sbp-1, skn-1, sod-3, tub-1, xbp-1
